# DNA-binding transcription activator activity, RNA polymerase II-specific

Organism: Canis lupus familiaris
Source: Gene Ontology annotations
Aspect: molecular function
Evidence codes: IBA biological aspect of ancestor; IEA electronic annotation; ISS sequence or structural similarity

A DNA-binding transcription factor activity that activates or increases transcription of specific gene sets transcribed by RNA polymerase II.

Genes annotated directly (4):
- NR4A1 (nuclear receptor subfamily 4 group A member 1): enables, ISS
- SOX9 (SRY-box transcription factor 9): enables, ISS
- NFYA (nuclear transcription factor Y subunit alpha): contributes to, IEA | enables, IEA
- TFCP2 (transcription factor CP2): enables, IEA; IBA

Genes annotated directly: enables, IBA (22):
- A0A8I3S165
- A0A8I3SCL8
- GFI1B (growth factor independent 1B transcriptional repressor)
- LOC102152013 (zinc finger protein 850-like)
- LOC119870872 (zinc finger protein 256-like)
- LOC482938 (zinc finger protein 705A)
- PRDM16 (PR/SET domain 16)
- SP140 (SP140 nuclear body protein)
- TFAP2D (transcription factor AP-2 delta)
- ZBTB11 (zinc finger and BTB domain containing 11)
- ZBTB16 (zinc finger and BTB domain containing 16)
- ZFX (zinc finger protein X-linked)
- ZIM2 (zinc finger imprinted 2)
- ZNF276 (zinc finger protein 276)
- ZNF391 (zinc finger protein 391)
- ZNF398 (zinc finger protein 398)
- ZNF454 (zinc finger protein 454)
- ZNF460
- ZNF580 (zinc finger protein 580)
- ZNF628 (zinc finger protein 628)
- ZNF683 (zinc finger protein 683)
- ZNF711 (zinc finger protein 711)

Genes annotated directly: enables, IEA (282):
A0A8I3RZN4, ASCL2, ASCL5, ATF1, ATF2, ATF3, ATF6, ATMIN, ATOH1, BACH1, BARHL1, BARHL2, BARX2, BATF, BCL11B, CDC5L, CDX1, CDX4, CEBPB, CEBPE, CEBPG, CLOCK, CREB3, CREB3L2, CREB3L3,
CREB3L4, CREBRF, CSRNP1, CSRNP2, CSRNP3, CTCF, CTCFL, DLX3, DLX5, DMRT1, DMRT2, E2F1, E2F4, E2F5, EBF1, EBF2, EGR1, EGR3, EHF, ELF1, ELF3, ELF5, ELK1, ELK4, EPAS1,
ERG, ESR1, ESRRA, ETV1, ETV6, FEZF2, FOS, FOXC2, FOXD2, FOXF1, FOXI1, FOXJ1, FOXJ2, FOXJ3, FOXK2, FOXN1, FOXO1, FOXO3, FOXO4, FOXP3, FOXR1, GABPA, GATA1, GATA2, GATA3,
GATA4, GBX2, GCM1, GCM2, GLI2, GLIS1, GLIS2, GRHL2, GSX1, HAND1, HAND2, HEYL, HHEX, HIF1A, HINFP, HLF, HNF4A, HOXA1, HOXA10, HOXA13, HOXA5, HOXA7, HOXA9, HOXB1, HOXB2,
HOXB5, HOXB7, HOXC10, HOXC11, HOXC13, HOXC4, HOXD10, HOXD13, HOXD3, HOXD4, HSF2, IKZF3, IRF1, IRF3, IRF6, IRX3, ISL1, JUN, JUNB, JUND, KLF10, KLF13, KLF15, KLF7, KMT2D,
LEF1, LHX2, LHX3, LHX4, LMX1A, LOC100685048, LOC102151838, LOC111098992, LOC484341, MAFA, MAFB, MAFF, MAFG, MEF2A, MEF2B, MEOX2, MESP1, MITF, MIXL1, MLXIP, MLXIPL, MSGN1, MSX1, MYB, MYBL1,
MYBL2, MYCN, MYF6, MYOD1, MYOG, NEUROD2, NEUROD6, NEUROG3, NFAT5, NFATC2, NFATC3, NFE2L2, NFIB, NFIC, NFKB2, NFYB, NFYC, NHLH1, NKX2-6, NKX2-8, NKX6-3, NPAS4, NR1H2, NR1H4, NR1I3,
NR2C2, NR2E1, NR2E3, NR3C1, NR4A2, NR4A3, NR6A1, NRL, ONECUT2, ONECUT3, OTX1, OTX2, PAX1, PAX5, PAX9, PHOX2A, PLAG1, PLAGL2, PLSCR1, POU1F1, POU2F2, POU2F3, POU3F2, POU4F1, POU4F2,
POU4F3, PRDM12, PRDM2, PROX1, PRRX1, PTF1A, RAX, RAX2, RBPJ, RBPJL, REL, RELA, REPIN1, RFX5, RFX6, RPS3, RUNX1, RXRB, SATB2, SHOX, SIX2, SIX3, SIX4, SMAD2, SMAD4,
SOX30, SP1, SPI1, SPIC, SRF, STAT3, STAT5A, STAT6, TBX19, TBX20, TBX21, TBX5, TCF12, TCF21, TCF4, TFAP4, TFCP2L1, TFCP2L6, TFE3, TFEB, TLX1, TLX2, TP63, TWIST1, USF1,
USF2, VENTX, VEZF1, WT1, YY1, ZBED1, ZBED4, ZBTB17, ZBTB7B, ZFP28, ZFP62, ZKSCAN5, ZNF143, ZNF175, ZNF189, ZNF24, ZNF250, ZNF34, ZNF341, ZNF382, ZNF395, ZNF432, ZNF48, ZNF526, ZNF554,
ZNF555, ZNF639, ZNF674, ZNF771, ZNF777, ZNF786, ZSCAN20

Genes annotated directly: enables, IBA; IEA (37):
ALX1, ALX4, ATF4, ATF5, DDIT3, FOXH1, GMEB1, GRHL1, GRHL3, LOC119868751, MEIS1, MEIS2, MTF1, NKRF, PBX1, PBX2, PBX3, PLAGL1, RREB1, SOX11, SOX12, SOX14, SOX15, SOX17, SOX18,
SOX21, SOX3, SOX4, SOX7, SRY, TFAP2B, TFAP2C, TFAP2E, UBP1, USF3, ZNF521, ZNF750

Genes annotated directly: contributes to, IEA (4):
TFDP2, TCF15, RFXANK, E2F3

Identifier: GO:0001228
Synonyms: RNA polymerase II transcription regulatory region sequence-specific DNA binding transcription factor activity involved in positive regulation of transcription; transcriptional activator activity, RNA polymerase II transcription regulatory region sequence-specific DNA binding
Parent terms: is a DNA-binding transcription factor activity, RNA polymerase II-specific; is a DNA-binding transcription activator activity
